Organism: Caenorhabditis elegans
Source: WormEnrichr library GO Biological Process AutoRIF Predicted zscore
Set type: genes predicted for the term from their co-expression with genes already linked to it

Genes (200):
abi-1, air-1, ari-1.4, asfl-1, asps-1, atx-3, B0261.7, bath-15, bath-2, bath-30, C04B4.2, C06A5.8, C08F8.3, C13G5.2, C16C8.12, C17G10.1, C27D9.1, C30G12.6, C42C1.8, C50B6.3, C50E3.5, C55B7.11, cas-2, cdc-25.1, cdc-48.1,
cec-10, cep-1, cey-2, cey-3, cgh-1, chl-1, cpb-3, cyb-2.1, cyb-2.2, czw-1, daf-18, daz-1, deps-1, dgtr-1, dhhc-6, duo-1, egc-2, egg-3, egg-4, eif-2A, ent-5, erl-1, F02E8.4, F07H5.10, F26G1.1,
F33G12.3, F41G3.6, F46B6.5, F52B5.2, F55A11.7, F56C9.3, F56C9.6, F59A3.12, fbxa-206, fem-3, gei-14, gla-3, gld-3, gldi-5, gln-5, glp-1, gpd-1, gras-1, gyg-2, H04D03.2, H31G24.3, har-2, herd-1, heri-1, him-3,
hop-1, hpo-40, hpr-17, hrpk-2, hxk-1, ima-1, ima-2, inx-14, inx-22, K09E3.7, K11H3.4, K12D12.5, klc-1, let-99, lotr-1, marc-3, meg-1, meg-4, memi-1, memi-2, memi-3, mex-5, mex-6, mina-1, mip-1,
mip-2, mre-11, msh-6, mut-7, nefr-1, nemp-1, nish-1, nos-1, ntl-2.2, oma-2, oops-1, orc-1, pgap-1, pgl-2, pgm-3, pid-5, plk-1, plk-2, pos-1, ptr-2, puf-11, puf-3, puf-5, puf-6, puf-7,
puf-8, R02F2.4, R04D3.3, R06C7.2, R07B7.2, R119.1, rad-51, rad-54.L, ran-3, rcor-1, rde-3, rev-3, rga-3, rmh-1, rnp-8, rpn-5, rpn-9, rpt-1, rtel-1, sdha-2, sep-1, skr-17, slfl-3, smc-6, snpc-1.2,
spn-4, sqv-5, such-1, sun-1, swah-1, syp-4, syp-5, szy-4, T01C3.3, T05F1.2, T07C4.3, T12C9.7, T12G3.6, T13F2.6, T21B10.3, T21B10.4, T22D1.5, T24D1.2, tbp-1, tcab-1, tdc-1, tdpt-1, trcs-1, ubxn-6, ufd-3,
ulp-5, usip-1, W02D9.4, W05F2.6, W06B4.1, wago-1, wago-4, wdr-4, wdr-5.3, wee-1.3, xnd-1, Y110A7A.15, Y18D10A.11, Y37H2A.12, Y43E12A.3, Y54G2A.12, zhp-4, zif-1, zim-3, zipt-7.1, ZK616.5, ZK973.1, ztf-1, zwl-1, zyg-11

Gene list: synaptonemal complex organization (GO:0070193)
